# PMC8095246-DataSheet 1.docx-0-Up-regulated DEGs In Tumor 4

Organism: Homo sapiens
Source: Enrichr library Rummagene signatures
Set type: gene sets mined from supplementary tables of open-access papers
Resource: https://rummagene.com/

Labelled up (202):
ADAMTSL3, PLA2G1B, GLIPR2, TOP2A, ARHGEF6, DMBT1, HBB, AGTR1, DAPK2, ZWINT, HORMAD1, PYCR1, RAMP3, RAPGEF4, SPARCL1, ITIH5, SPOCK1, ABLIM3, AKAP12, ARRB1, SLC46A2, ID1, SCEL, NPR1, GSTM5,
DTL, GMFG, SFTPB, IL18RAP, TNFRSF21, CACNA2D2, TPPP3, SOSTDC1, CASQ2, RGCC, DLGAP5, EGLN3, RPL39L, RAD51AP1, CENPE, FHL1, ST6GALNAC5, ITLN2, SLC7A11, WIF1, NQO1, REEP1, MMP11, NUF2, AQP9,
CPB2, KRT6B, GIMAP6, SYNE1, GSTM1, MARCO, CCN4, MYADM, CCN5, ITGA8, PLA1A, PPP1R15A, PLOD2, GINS1, CLDN18, CTNNAL1, CCNA2, TMEM74B, TMEM178A, NDC80, MMP9, FLI1, XDH, PLEKHH2, RHOJ,
NDNF, TMPRSS4, C5AR1, DENND3, C4BPA, NAPSA, MMRN2, GPRC5A, KNTC1, HSD17B6, ANKRD29, TNS1, STARD8, HPGDS, STXBP6, VIPR1, PBK, PECAM1, ADRB2, FIBIN, CX3CR1, STX11, TSPAN7, PTTG3P, PTTG2,
ITLN1, CDK1, PDZD2, EDNRB, GPR87, CENPK, GRIA1, RERG, CENPU, CORO2B, MYH10, GGCT, OLR1, C7, RFC4, SGCG, CAVIN2, UBE2C, NCAPH, STIL, MELK, TNNC1, PRC1, DEPDC1B, SRPX,
PIP5K1B, CYP2B6, ADAMTS8, CASKIN2, ABCG2, TRIP13, PTX3, TK1, NOSTRIN, AOX1, COX7A1, F8, C1QTNF7, TEK, SRD5A1, LGI3, HBD, LRRN4, IL6, TIE1, ACADL, LDB2, RAI2, DNASE1L3, ECRG4,
POLE2, KRT6C, PTPRM, SEMA3G, PDE8B, IL18R1, DEPDC1, PTTG1, CPA3, TMEM88, LIMS2, SH2D3C, GNG11, GPX3, RNF182, KRT6A, PPARG, GPR146, CD69, RASL12, MND1, LPL, CYYR1, NCAPG, TYMS,
IL7R, FLRT3, CDC6, SLC6A8, CP, SACK1A, SGPP2, SERTM1, CRABP2, CCBE1, ALOX5AP, ANGPTL1, KLF2, ECT2, GREM1, PCP4, COL11A1, GHR, NMU, SPRR1B, SUGCT, EXO1, EPAS1, LRRC32, SIX1,
APOLD1, WFS1

Study: PMC8095246
